# resistance to chemicals: decreased (methylthioadenosine-DADMe immucillin-A)

Organism: Saccharomyces cerevisiae S288C
Source: Saccharomyces Genome Database phenotype annotations

Genes whose perturbation gives this phenotype (62):
- ADE1 (phosphoribosylaminoimidazolesuccinocarboxamide synthase): null, systematic mutation set, MTDIA hypersensitive in an ade2-Δ ade3-Δ strain expressing human equilibrative nucleoside transporte PMID:40375736
- ADE4 (amidophosphoribosyltransferase): null, systematic mutation set, MTDIA hypersensitive in an ade2-Δ ade3-Δ strain expressing human equilibrative nucleoside transporte PMID:40375736
- ADE57 (bifunctional aminoimidazole ribotide synthase/glycinamide ribotide synthase): null, systematic mutation set, MTDIA hypersensitive in an ade2-Δ ade3-Δ strain expressing human equilibrative nucleoside transporte PMID:40375736
- ADE6 (phosphoribosylformylglycinamidine synthase): null, systematic mutation set, MTDIA hypersensitive in an ade2-Δ ade3-Δ strain expressing human equilibrative nucleoside transporte PMID:40375736
- ADE8 (phosphoribosylglycinamide formyltransferase): null, systematic mutation set, MTDIA hypersensitive in an ade2-Δ ade3-Δ strain expressing human equilibrative nucleoside transporte PMID:40375736
- ARO1 (pentafunctional protein ARO1p): null, systematic mutation set, MTDIA hypersensitive in an ade2-Δ ade3-Δ strain expressing human equilibrative nucleoside transporte PMID:40375736
- BRE1 (E3 ubiquitin-protein ligase BRE1): null, systematic mutation set, MTDIA hypersensitive in an ade2-Δ ade3-Δ strain expressing human equilibrative nucleoside transporte PMID:40375736
- CKA2 (casein kinase 2 catalytic subunit CKA2): null, systematic mutation set, MTDIA hypersensitive in an ade2-Δ ade3-Δ strain expressing human equilibrative nucleoside transporte PMID:40375736
- CTH1 (putative mRNA-binding protein CTH1): null, systematic mutation set, MTDIA hypersensitive in an ade2-Δ ade3-Δ strain expressing human equilibrative nucleoside transporte PMID:40375736
- DFG16 (Dfg16p): null, systematic mutation set, MTDIA hypersensitive in an ade2-Δ ade3-Δ strain expressing human equilibrative nucleoside transporte PMID:40375736
- DHH1 (DExD/H-box ATP-dependent RNA helicase DHH1): null, systematic mutation set, MTDIA hypersensitive in an ade2-Δ ade3-Δ strain expressing human equilibrative nucleoside transporte PMID:40375736
- DPB4 (DNA polymerase epsilon noncatalytic subunit): null, systematic mutation set, MTDIA hypersensitive in an ade2-Δ ade3-Δ strain expressing human equilibrative nucleoside transporte PMID:40375736
- DST1 (transcription elongation factor DST1): null, systematic mutation set, MTDIA hypersensitive in an ade2-Δ ade3-Δ strain expressing human equilibrative nucleoside transporte PMID:40375736
- ECM21 (Ecm21p): null, systematic mutation set, MTDIA hypersensitive in an ade2-Δ ade3-Δ strain expressing human equilibrative nucleoside transporte PMID:40375736
- ECM8 (Ecm8p): null, systematic mutation set, MTDIA hypersensitive in an ade2-Δ ade3-Δ strain expressing human equilibrative nucleoside transporte PMID:40375736
- ERF2 (palmitoyltransferase ERF2): null, systematic mutation set, MTDIA hypersensitive in an ade2-Δ ade3-Δ strain expressing human equilibrative nucleoside transporte PMID:40375736
- ETR1 (enoyl-): null, systematic mutation set, MTDIA hypersensitive in an ade2-Δ ade3-Δ strain expressing human equilibrative nucleoside transporte PMID:40375736
- GTB1 (Gtb1p): null, systematic mutation set, MTDIA hypersensitive in an ade2-Δ ade3-Δ strain expressing human equilibrative nucleoside transporte PMID:40375736
- GTR2 (Gtr2p): null, systematic mutation set, MTDIA hypersensitive in an ade2-Δ ade3-Δ strain expressing human equilibrative nucleoside transporte PMID:40375736
- HDA3 (Hda3p): null, systematic mutation set, MTDIA hypersensitive in an ade2-Δ ade3-Δ strain expressing human equilibrative nucleoside transporte PMID:40375736
- HIR2 (Hir2p): null, systematic mutation set, MTDIA hypersensitive in an ade2-Δ ade3-Δ strain expressing human equilibrative nucleoside transporte PMID:40375736
- HIR3 (Hir3p): null, systematic mutation set, MTDIA hypersensitive in an ade2-Δ ade3-Δ strain expressing human equilibrative nucleoside transporte PMID:40375736
- HOS4 (Hos4p): null, systematic mutation set, MTDIA hypersensitive in an ade2-Δ ade3-Δ strain expressing human equilibrative nucleoside transporte PMID:40375736
- HSP31 (glutathione-independent methylglyoxalase): null, systematic mutation set, MTDIA hypersensitive in an ade2-Δ ade3-Δ strain expressing human equilibrative nucleoside transporte PMID:40375736
- HST1 (histone deacetylase HST1): null, systematic mutation set, MTDIA hypersensitive in an ade2-Δ ade3-Δ strain expressing human equilibrative nucleoside transporte PMID:40375736
- HST3 (NAD-dependent histone deacetylase HST3): null, systematic mutation set, MTDIA hypersensitive in an ade2-Δ ade3-Δ strain expressing human equilibrative nucleoside transporte PMID:40375736
- ICE2 (Ice2p): null, systematic mutation set, MTDIA hypersensitive in an ade2-Δ ade3-Δ strain expressing human equilibrative nucleoside transporte PMID:40375736
- KNS1 (serine/threonine protein kinase KNS1): null, systematic mutation set, MTDIA hypersensitive in an ade2-Δ ade3-Δ strain expressing human equilibrative nucleoside transporte PMID:40375736
- KRE28 (Kre28p): null, systematic mutation set, MTDIA hypersensitive in an ade2-Δ ade3-Δ strain expressing human equilibrative nucleoside transporte PMID:40375736
- MBP1 (transcription factor MBP1): null, systematic mutation set, MTDIA hypersensitive in an ade2-Δ ade3-Δ strain expressing human equilibrative nucleoside transporte PMID:40375736
- MTC5 (Mtc5p): null, systematic mutation set, MTDIA hypersensitive in an ade2-Δ ade3-Δ strain expressing human equilibrative nucleoside transporte PMID:40375736
- NPT1 (nicotinate phosphoribosyltransferase): null, systematic mutation set, MTDIA hypersensitive in an ade2-Δ ade3-Δ strain expressing human equilibrative nucleoside transporte PMID:40375736
- PDA1 (pyruvate dehydrogenase (acetyl-transferring) subunit E1 alpha): null, systematic mutation set, MTDIA hypersensitive in an ade2-Δ ade3-Δ strain expressing human equilibrative nucleoside transporte PMID:40375736
- PSP2 (Psp2p): null, systematic mutation set, MTDIA hypersensitive in an ade2-Δ ade3-Δ strain expressing human equilibrative nucleoside transporte PMID:40375736
- RFM1 (Rfm1p): null, systematic mutation set, MTDIA hypersensitive in an ade2-Δ ade3-Δ strain expressing human equilibrative nucleoside transporte PMID:40375736
- RIM20 (Rim20p): null, systematic mutation set, MTDIA hypersensitive in an ade2-Δ ade3-Δ strain expressing human equilibrative nucleoside transporte PMID:40375736
- RIM21 (Rim21p): null, systematic mutation set, MTDIA hypersensitive in an ade2-Δ ade3-Δ strain expressing human equilibrative nucleoside transporte PMID:40375736
- RPL23B (60S ribosomal protein uL14 RPL23B): null, systematic mutation set, MTDIA hypersensitive in an ade2-Δ ade3-Δ strain expressing human equilibrative nucleoside transporte PMID:40375736
- RPN4 (stress-regulated transcription factor RPN4): null, systematic mutation set, MTDIA hypersensitive in an ade2-Δ ade3-Δ strain expressing human equilibrative nucleoside transporte PMID:40375736
- RPS10A (40S ribosomal protein eS10 RPS10A): null, systematic mutation set, MTDIA hypersensitive in an ade2-Δ ade3-Δ strain expressing human equilibrative nucleoside transporte PMID:40375736
- SNF3 (glucose sensor): null, systematic mutation set, MTDIA hypersensitive in an ade2-Δ ade3-Δ strain expressing human equilibrative nucleoside transporte PMID:40375736
- SNF5 (Snf5p): null, systematic mutation set, MTDIA hypersensitive in an ade2-Δ ade3-Δ strain expressing human equilibrative nucleoside transporte PMID:40375736
- SOK2 (Sok2p): null, systematic mutation set, MTDIA hypersensitive in an ade2-Δ ade3-Δ strain expressing human equilibrative nucleoside transporte PMID:40375736
- SRB8 (Srb8p): null, systematic mutation set, MTDIA hypersensitive in an ade2-Δ ade3-Δ strain expressing human equilibrative nucleoside transporte PMID:40375736
- SUM1 (Sum1p): null, systematic mutation set, MTDIA hypersensitive in an ade2-Δ ade3-Δ strain expressing human equilibrative nucleoside transporte PMID:40375736
- TDA5 (Tda5p): null, systematic mutation set, MTDIA hypersensitive in an ade2-Δ ade3-Δ strain expressing human equilibrative nucleoside transporte PMID:40375736
- TNA1 (Tna1p): null, systematic mutation set, MTDIA hypersensitive in an ade2-Δ ade3-Δ strain expressing human equilibrative nucleoside transporte PMID:40375736
- TOR1 (phosphatidylinositol kinase-related protein kinase TOR1): null, systematic mutation set, MTDIA hypersensitive in an ade2-Δ ade3-Δ strain expressing human equilibrative nucleoside transporte PMID:40375736
- TUS1 (Rho family guanine nucleotide exchange factor TUS1): null, systematic mutation set, MTDIA hypersensitive in an ade2-Δ ade3-Δ strain expressing human equilibrative nucleoside transporte PMID:40375736
- WHI2 (Whi2p): null, systematic mutation set, MTDIA hypersensitive in an ade2-Δ ade3-Δ strain expressing human equilibrative nucleoside transporte PMID:40375736
- WHI4 (Whi4p): null, systematic mutation set, MTDIA hypersensitive in an ade2-Δ ade3-Δ strain expressing human equilibrative nucleoside transporte PMID:40375736
- YAP1801 (Yap1801p): null, systematic mutation set, MTDIA hypersensitive in an ade2-Δ ade3-Δ strain expressing human equilibrative nucleoside transporte PMID:40375736
- YCR099C (uncharacterized protein): null, systematic mutation set, MTDIA hypersensitive in an ade2-Δ ade3-Δ strain expressing human equilibrative nucleoside transporte PMID:40375736
- YDL242W (uncharacterized protein): null, systematic mutation set, MTDIA hypersensitive in an ade2-Δ ade3-Δ strain expressing human equilibrative nucleoside transporte PMID:40375736
- YGR054W (translation initiation factor 2A): null, systematic mutation set, MTDIA hypersensitive in an ade2-Δ ade3-Δ strain expressing human equilibrative nucleoside transporte PMID:40375736
- YHL008C (uncharacterized protein): null, systematic mutation set, MTDIA hypersensitive in an ade2-Δ ade3-Δ strain expressing human equilibrative nucleoside transporte PMID:40375736
- YLR235C: null, systematic mutation set, MTDIA hypersensitive in an ade2-Δ ade3-Δ strain expressing human equilibrative nucleoside transporte PMID:40375736
- YLR236C (uncharacterized protein): null, systematic mutation set, MTDIA hypersensitive in an ade2-Δ ade3-Δ strain expressing human equilibrative nucleoside transporte PMID:40375736
- YNL179C: null, systematic mutation set, MTDIA hypersensitive in an ade2-Δ ade3-Δ strain expressing human equilibrative nucleoside transporte PMID:40375736
- YOR024W: null, systematic mutation set, MTDIA hypersensitive in an ade2-Δ ade3-Δ strain expressing human equilibrative nucleoside transporte PMID:40375736
- YOR072W (uncharacterized protein): null, systematic mutation set, MTDIA hypersensitive in an ade2-Δ ade3-Δ strain expressing human equilibrative nucleoside transporte PMID:40375736
- ZRT1 (high-affinity Zn(2+) transporter ZRT1): null, systematic mutation set, MTDIA hypersensitive in an ade2-Δ ade3-Δ strain expressing human equilibrative nucleoside transporte PMID:40375736

Parent terms: is a resistance to chemicals: decreased
